Set: small seminiferous tubules
Species: Mus musculus (genes given as human orthologs)
Database: Harmonizome dataset MPO Gene-Phenotype Associations
Description: reduced diameter of the tubules in the testes where spermatogenesis occurs (Mammalian Phenotype Ontology, MP_0001153)
Link: http://www.informatics.jax.org/searches/Phat.cgi?id=MP:0001153
Set type: phenotype
Association: gene-phenotype associations from phenotyping studies of knockout mice
Measurement: association by various assays depending on phenotype

Genes (73):
- UBB (ubiquitin B)
- LIMK2 (LIM domain kinase 2)
- SIRT1 (sirtuin 1)
- SYCP1 (synaptonemal complex protein 1)
- SNAI2 (snail family transcriptional repressor 2)
- HSF2 (heat shock transcription factor 2)
- SYCP2 (synaptonemal complex protein 2)
- TDRD5 (tudor domain containing 5)
- LOC101929327
- RANBP9 (RAN binding protein 9)
- PROKR2 (prokineticin receptor 2)
- PATZ1 (POZ/BTB and AT hook containing zinc finger 1)
- PICK1 (protein interacting with PRKCA 1)
- AR (androgen receptor)
- PPP1CC (protein phosphatase 1 catalytic subunit gamma)
- LHCGR (luteinizing hormone/choriogonadotropin receptor)
- BUB1 (BUB1 mitotic checkpoint serine/threonine kinase)
- B4GALT1 (beta-1,4-galactosyltransferase 1)
- H2AX (H2A.X variant histone)
- SPO11 (SPO11 initiator of meiotic double strand breaks)
- HOXA10 (homeobox A10)
- FYN (FYN proto-oncogene, Src family tyrosine kinase)
- HMGA1 (high mobility group AT-hook 1)
- CDK2 (cyclin dependent kinase 2)
- TASP1 (taspase 1)
- MAP7 (microtubule associated protein 7)
- RAD23B (RAD23 nucleotide excision repair protein B)
- PAPOLB (poly(A) polymerase beta)
- CREM (cAMP responsive element modulator)
- PUM1 (pumilio RNA binding family member 1)
- NXF2 (nuclear RNA export factor 2)
- GNRHR (gonadotropin releasing hormone receptor)
- OVOL1 (ovo like transcriptional repressor 1)
- CNOT7 (CCR4-NOT transcription complex subunit 7)
- CGA (glycoprotein hormones, alpha polypeptide)
- ROR2 (ROR family WNT receptor 2)
- SIX5 (SIX homeobox 5)
- ZC3HC1 (zinc finger C3HC-type containing 1)
- MYBL1 (MYB proto-oncogene like 1)
- LMNA (lamin A/C)
- KISS1R (KISS1 receptor)
- TPST2 (tyrosylprotein sulfotransferase 2)
- RNF17 (ring finger protein 17)
- AKT1 (AKT serine/threonine kinase 1)
- ADRM1 (ADRM1 26S proteasome ubiquitin receptor)
- SYCP3 (synaptonemal complex protein 3)
- GALNT3 (polypeptide N-acetylgalactosaminyltransferase 3)
- NKD1 (NKD inhibitor of Wnt signaling pathway 1)
- MDC1 (mediator of DNA damage checkpoint 1)
- BMP8B (bone morphogenetic protein 8b)
- EGR1 (early growth response 1)
- MCM8 (minichromosome maintenance 8 homologous recombination repair factor)
- BCL2L2 (BCL2 like 2)
- SPINK2 (serine peptidase inhibitor Kazal type 2)
- OCA2 (OCA2 melanosomal transmembrane protein)
- KATNAL1 (katanin catalytic subunit A1 like 1)
- HSPA4 (heat shock protein family A (Hsp70) member 4)
- NHLH2 (nescient helix-loop-helix 2)
- MOV10L1 (Mov10 like RNA helicase 1)
- DDX4 (DEAD-box helicase 4)
- CDK4 (cyclin dependent kinase 4)
- FSHB (follicle stimulating hormone subunit beta)
- M1AP (meiosis 1 associated protein)
- WWOX (WW domain containing oxidoreductase)
- RBP1 (retinol binding protein 1)
- TBPL1 (TATA-box binding protein like 1)
- CNBD2 (cyclic nucleotide binding domain containing 2)
- FANCA (FA complementation group A)
- GTF2A1 (general transcription factor IIA subunit 1)
- ADRA1B (adrenoceptor alpha 1B)
- EHD4 (EH domain containing 4)
- FSHR (follicle stimulating hormone receptor)
- DAZAP1 (DAZ associated protein 1)
